Organism: Homo sapiens
Source: Harmonizome dataset HMDB Metabolites of Enzymes
Set type: metabolite
Association: protein-metabolite associations by manual literature curation
Measurement: association by literature curation

Genes (34):
- APOA1 (apolipoprotein A1)
- APOA4 (apolipoprotein A4)
- APOA5 (apolipoprotein A5)
- APOB (apolipoprotein B)
- APOC3 (apolipoprotein C3)
- APOE (apolipoprotein E)
- CD36 (CD36 molecule (CD36 blood group))
- CEL (carboxyl ester lipase)
- CES1 (carboxylesterase 1)
- CETP (cholesteryl ester transfer protein)
- CPT1A (carnitine palmitoyltransferase 1A)
- CPT1B (carnitine palmitoyltransferase 1B)
- CPT2 (carnitine palmitoyltransferase 2)
- DGAT1 (diacylglycerol O-acyltransferase 1)
- DGAT2 (diacylglycerol O-acyltransferase 2)
- LIPA (lipase A, lysosomal acid type)
- LIPC (lipase C, hepatic type)
- LIPE (lipase E, hormone sensitive type)
- LIPF (lipase F, gastric type)
- LIPG (lipase G, endothelial type)
- LPL (lipoprotein lipase)
- MGLL (monoglyceride lipase)
- MOGAT1 (monoacylglycerol O-acyltransferase 1)
- MOGAT2 (monoacylglycerol O-acyltransferase 2)
- MOGAT3 (monoacylglycerol O-acyltransferase 3)
- MTTP (microsomal triglyceride transfer protein)
- P4HB (prolyl 4-hydroxylase subunit beta)
- PLB1 (phospholipase B1)
- PNLIP (pancreatic lipase)
- PNLIPRP1 (pancreatic lipase related protein 1)
- PNLIPRP2 (pancreatic lipase related protein 2 (gene/pseudogene))
- PNPLA3 (patatin like domain 3, 1-acylglycerol-3-phosphate O-acyltransferase)
- PNPLA4 (patatin like domain 4, phospholipase and triacylglycerol lipase)
- SLC27A1 (solute carrier family 27 member 1)

Gene set: TG(22:0/24:1(15Z)/18:4(6Z,9Z,12Z,15Z))
Link: http://www.hmdb.ca/metabolites/HMDB46625
